Organism: Homo sapiens
Source: Enrichr library BioPlex 2017
Set type: proteins that physically interact with the named protein or belong to its complex
Resource: http://bioplex.hms.harvard.edu/

Genes (17):
CDIPT NLGN2 OFCC1 PLPPR2 STPG2 TCP11L1 TCP11L2 TUBA1A TUBA1C TUBA3C TUBA4A TUBB TUBB2A TUBB2B TUBB3 TUBB8 ZBTB9

Set: TTC5
